# RAI1-AS1

Organism: Homo sapiens
Source: miEAA, NPInter mature

microRNAs (5):
hsa-miR-27b-3p hsa-miR-370-3p hsa-miR-378c hsa-miR-6893-3p hsa-miR-7-2-3p
